thin facial nerve
Mus musculus, Mouse Genome Informatics, Mammalian Phenotype annotations of single-gene genotypes

a slender apperance of the sensory and motor nerve that supplies the muscles of facial expression and the expression and taste at the anterior two-thirds of the tongue

Identifier: MP:0013828
Synonyms: thin CN-VII
Parent terms: is a abnormal facial nerve morphology

Genes whose perturbation gives this phenotype (2):
- Polb (polymerase (DNA directed), beta): Polb<tm1a(KOMP)Wtsi>/Polb<tm1a(KOMP)Wtsi>
- Rpgrip1l (Rpgrip1-like): Rpgrip1l<tm1a(EUCOMM)Wtsi>/Rpgrip1l<tm1a(EUCOMM)Wtsi>
